Organism: Rattus norvegicus
Source: Gene Ontology annotations
Aspect: biological process
Evidence codes: IBA biological aspect of ancestor; IEA electronic annotation; ISO sequence orthology; ISS sequence or structural similarity

Genes annotated directly (7):
- Cd70 (Cd70 molecule): involved in, IBA; IEA; ISO
- Foxp3 (forkhead box P3): acts upstream of or within, ISO | involved in, ISO
- Hsh2d (hematopoietic SH2 domain containing): acts upstream of or within, ISO | involved in, IBA
- Hspd1 (heat shock protein family D (Hsp60) member 1): acts upstream of or within, ISO | involved in, IBA
- Itk (IL2-inducible T-cell kinase): involved in, IEA
- Noc4l (nucleolar complex associated 4 homolog): involved in, ISS; IEA; ISO
- Sla2 (Src-like-adaptor 2): acts upstream of, ISO | acts upstream of or within, ISO | involved in, IEA

Genes annotated directly: involved in, IBA (15):
- Cd4 (Cd4 molecule)
- Ceacam11
- Ceacam12
- Ceacam15l1
- Ceacam3
- Ceacam9
- ENSRNOG00000065699
- Hspd1l1 (heat shock protein family D (Hsp60) member 1 like 1)
- LOC102550682
- LOC120098290 (pregnancy-specific glycoprotein 22-like)
- Psg19 (pregnancy specific glycoprotein 19)
- Sh2d2a (SH2 domain containing 2A)
- Slamf6 (SLAM family member 6)
- Slamf7 (SLAM family member 7)
- Slamf9 (SLAM family member 9)

Genes annotated directly: involved in, IEA; ISO (9):
Cd38, Dcaf12, Nck1, Nlrc3, Rab29, Smad3, Sos1, Traf2, Zap70

Genes annotated directly: acts upstream of or within, ISO (15):
- Tgfb1 (transforming growth factor, beta 1)
- Nedd4 (NEDD4 E3 ubiquitin protein ligase)
- Ifnar1 (interferon alpha and beta receptor subunit 1)
- Was (WASP actin nucleation promoting factor)
- Cblb (Cbl proto-oncogene B)
- Dock2 (dedicator of cytokinesis 2)
- Azi2 (5-azacytidine induced 2)
- Cd48 (Cd48 molecule)
- Satb1 (SATB homeobox 1)
- Card11 (caspase recruitment domain family, member 11)
- Il6 (interleukin 6)
- Dlg1 (discs large MAGUK scaffold protein 1)
- Vav1 (vav guanine nucleotide exchange factor 1)
- Chrna7 (cholinergic receptor nicotinic alpha 7 subunit)
- Itpripl1 (ITPRIP like 1)

Genes annotated directly: involved in, ISO (20):
Cd27, Cd276, Cd44, Cd80, Cd86, Cd8a, Cd8b, Cul4a, Ddost, Dpp4, Gja1, Grb2, Il4, Lat, Lck, Pdcd5, Pecam1, Ptpn6, Rbx1, Traf3ip2

Genes annotated directly: involved in, IBA; ISO (4):
- Ada (adenosine deaminase)
- Cd28 (Cd28 molecule)
- Rasgrp1 (RAS guanyl releasing protein 1)
- Treml2 (triggering receptor expressed on myeloid cells-like 2)

Further genes annotated to more specific terms (291):
Stat4 Ccr7 Pik3r1 Cyp26b1 Rora Otud5 Bcl2 Srf Cdk6 Ifitm3 Ptcra Ifna4 Eomes Ctsl Il12a Ly9 Prex1 Prdm16 Clec4e Atg5 Fut7 Lig4 Mill1 Mr1 Zfp36l2
Ccl19 Pknox1 Ctps1 Jag2 Adam17 Bax Malt1 Egr1 Icos Myc Clec4a3 Ncr3 Gata3 Ccr9 Zbtb7b Clec4a Stat1 Slc11a1 Hmga1 Psmb10 Il23a Psap Kctd9 Itgal Bcl11b
Clec2d2l3 Relb Stxbp2 Cxcr4 Ptger4 Ncaph2 Usp44 Il15 Atf2 Stk11 Rabl3 Myh9 Rc3h1 LOC120103158 Zbtb1 Fgl2 Msn Gpr18 Itgb2 Icoslg Prdx2 Ifnb1 Ccnd3 Stat5a Ripk2
Il7r Stat3 Hmgb1 Cdr2 Washc1 Bcl11a Cracr2a B2m Ctnnb1 Spi1 Themis Nfatc3 Vamp8 Fadd Psen2 Jaml Sema4a Cdh26 Icam1 Rhoa Patz1 Tbk1 Snap23 Rag2 Ikzf3
Clec4d Jmjd6 Wnt1 Sp3 Spn Il21 Clec2dl1 Cd151 Ifitm2 Ptpn2 Kat7 Abcc1 Il10 Dnaja3 Clec2d2l2 Enpp1 Cd3e Zbtb32 Psmb11 Tnfsf8 Ptprk Klrb1 Mink1 Apc Zbtb35
Ebi3 Clec2d2 Mtor Txk LOC120103159 Foxn1 Gimap1 Clec2g Ptprc Cd209d Entpd7 Tmem98 Mafb Syk Fkbp1a Irf1 Sox13 Ins2 Rc3h2 Blm Runx2 Ppp3cb Klrc1 Sema6d Alkbh5
Fzd7 Tyrobp Cd74 Nkx2-3 Tbx21 RT1-DMa Tsc1 Lfng Il7 Stat6 Lipa Ccl21 RT1-A2 Ifne Clec2d2l1 Tp53 Foxp1 Muc19 Nkap Abl1 Cxcl12 Wnt4 Cd3d Ifna4l1 Clec2h
Pdp2 Abl2 Nkg7 Stat5b Prkdc Rps6 Chd7 Mill2 Anxa1 Ifna5 Prr7 Cebpb Batf Wdfy4 Ncr3lg1 Btnl3 Ifna1 Itgam Ifng Shh Apbb1ip Gpr183 Itgad Fas Crip3
Sstr1 Crtam Ephb6 Stoml2 Ccr6 Cxadr F2rl1 Pax1 Il6r Pla2g2d Stx11 Gba1 Tnfsf4 Ripk3 Fzd5 Trem2 Nfkbiz Armc5 Fzd8 Braf Yy1 Lepr Ascl2 Scart1 Psen1
Rorc Cd3g Tnfrsf4 Skint10 Nhej1 Gimap5 Clec2d Clec4f Lef1 Kmt2a Lep Atp7a Cyld Lcp1 Irf4 Men1 Bcl3 Tox Flt3 Rab27a Dock8 RT1-CE16 Ap3b1 Cd1d1 Zbtb46
Rsad2 Mdk Ncor1 Ikzf1 Fcer1g Tcf3 Fyn Kdelr1 Gphra Zfp36l1 Scrib Ptpn22 Ifnk Eif2ak4 Gli3 Rag1 Slfn2 Kit Lmbr1l Lgals5 Il12b P2rx7 Plxna1 Fosl2 Il18r1
Dll4 Cyrib Bag6 Tnfsf18 Rhoh Myb Fkbp1b Sox4 Mpzl2 Aire Rpl22 Ncstn Elf4 Coro1a Tcf7 Xrcc4

GO term: T cell activation
The change in morphology and behavior of a mature or immature T cell resulting from exposure to a mitogen, cytokine, chemokine, cellular ligand, or an antigen for which it is specific.
Identifier: GO:0042110
Synonyms: T lymphocyte activation; T-cell activation; T-lymphocyte activation
Parent terms: is a lymphocyte activation
Child terms with annotated genes: establishment of T cell polarity (8); T cell activation involved in immune response (74); T cell differentiation (207); memory T cell activation (1); T cell proliferation (54); gamma-delta T cell activation (13); alpha-beta T cell activation (121)
